Organism: Mus musculus
Source: DIANA-TarBase v9

Targets supported by HITS-CLIP (120):
Acp2, Actr2, Ajuba, Alcam, Alkbh5, Aloxe3, Anp32e, Ap2a2, Ap2b1, Appbp2, Arl5b, Atg13, Atg9a, Atr, Atxn1l, Atxn7l1, Bhlhe41, Bod1, Brd2, Capns1, Cdc42, Cdc42se1, Celsr1, Crebrf, Ctdspl,
Dcaf12, Ddx54, Dguok, Eef1b2, Egln3, Errfi1, Fastkd5, Fem1c, Fkbp8, Fkbp9, Fos, Fosl2, Foxk2, Fxyd5, Gan, Gata3, Glyr1, Gpr137, Grpel1, Gskip, H2-D1, H2ac20, Hif1a, Hsp90ab1, Hspa5,
Hspa9, Iars1, Igf1r, Ikzf2, Il6ra, Itpkb, Itsn2, Kat2a, Kcnab2, Kmt2d, Krt5, Lamc1, Laptm4a, Mast2, Mcl1, Mcm2, Mcrip1, Med1, Mier2, Mroh1, Mrpl20, Msl2, Myb, Nbr1, Nme1-nme2,
Nme2, Notch1, Npc2, Nptn, Pcyox1l, Pdk1, Pim1, Ppp1r12c, Prmt5, Psmd14, Ptpn14, Rac1, Raf1, Rasa3, Rbbp4, Rbms1, Rfwd3, Rnf111, Rnf187, Rpl4, Senp3, Sik2, Slbp, Slc25a48, Slc35a3,
Smcr8, Spag9, Spcs3, Spred1, Srsf1, Tasor, Tcp1, Tmem245, Tmem59, Tnfrsf23, Tor4a, Tubb5, Vhl, Vps13d, Wdr44, Ypel5, Zbtb18, Zfp280b, Zfp568, Zfx

microRNA: mmu-miR-12181-5p
